uterus (part 2 of 4)
Rattus norvegicus, TISSUES (Jensen lab), experiments channel; confidence from 1 to 5

An organ of the female mammal for containing and usually for nourishing the young during development previous to birth.

Identifier: BTO:0001424
Parent terms: is a internal female genital organ
Aspect: BrendaTissueOBO

Genes annotated directly: confidence 1, BodyMap, continued:
Lsm11, Lsm2, Lsm4, Lsm6, Lsr, Lst1, Ltbp2, Ltbp3, Ltc4s, Lto1, Ltv1, Lurap1, Lurap1l, Luzp1, Lxn, Ly75, Ly86, Lyar, Lyl1, Lypd8l1, Lypd8l2, Lypla2, Lyplal1, Lyrm1, Lyrm2,
Lyrm4, Lyset, Lysmd1, Lysmd3, Lysmd4, Lyve1, Lzic, Lzts3, M0R3M2_RAT, M0R581_RAT, M0R5W5_RAT, M0R606_RAT, M0R6A8_RAT, M0R6I1_RAT, M0R6V5_RAT, M0R701_RAT, M0R8A4_RAT, M0R921_RAT, M0R9G9_RAT, M0R9Y9_RAT, M0RAB1_RAT, M0RAJ0_RAT, M0RCB1_RAT, M0RCJ6_RAT, M0RD73_RAT,
M0RDJ9_RAT, M0RDV6_RAT, M0RDZ7_RAT, Mab21l1, Macc1, Macir, Macrod1, Macroh2a2, Mad1l1, Mad2l1, Mad2l1bp, Mad2l2, Madd, Mafb, Maff, Mafg, Mafk, Magi1, Magi3, Magohb, Maip1, Mak16, Mal, Mal2, Mall,
Malsu1, Malt1, Maml1, Maml2, Man1c1, Man2a1, Man2a2, Manea, Map1a, Map1s, Map2, Map2k5, Map2k6, Map2k7, Map3k10, Map3k11, Map3k12, Map3k14, Map3k4, Map3k5, Map3k6, Map3k7cl, Map3k8, Map4k1, Map4k2,
Map6, Map7, Map7d1, Map7d3, Map9, Mapda, Mapk13, Mapk1ip1, Mapk8ip3, Mapkap1, Mapkapk3, Mapkbp1, Mapre3, Marchf1, Marchf3, Mark1, Mark2, Mark4, Masp1, Masp2, Mast3, Matk, Mavs, Max, Mb,
Mb21d2, Mbd1, Mbd3, Mbd4, Mbd5, Mbd6, Mbip, Mblac1, Mblac2, Mbnl3, Mboat1, Mbp, Mbtd1, Mbtps2, Mcat, Mcc, Mccc1, Mcee, Mcf2l, Mcm2, Mcm3, Mcm4, Mcm5, Mcm6, Mcm9,
Mcmdc2, Mcoln1, Mcph1, Mcrip1, Mcrip2, Mctp1, Mctp2, Mcu, Mcub, Mcur1, Mdc1, Mdga2, Mdn1, Mdp1, Me1, Me3, Meaf6, Meak7, Mecr, Med1, Med10, Med11, Med12, Med12l, Med13l,
Med15, Med16, Med17, Med18, Med19, Med24, Med25, Med26, Med27, Med28, Med29, Med30, Med31, Med4, Med6, Med7, Med8, Medag, Mef2c, Mef2d, Mefv, Megf9, Meis3, Meltf, Men1,
Mepce, Mertk, Mest, Metrn, Mettl1, Mettl14, Mettl15, Mettl16, Mettl17, Mettl18, Mettl21a, Mettl22, Mettl23, Mettl24, Mettl25, Mettl25b, Mettl26, Mettl27, Mettl2a, Mettl4, Mettl5, Mex3b, Mex3d, Mfap1a, Mfap3,
Mfap3l, Mfap5, Mfhas1, Mfn2, Mfng, Mfsd11, Mfsd12, Mfsd2a, Mfsd4b, Mfsd6, Mfsd8, Mgat3, Mgat4a, Mgat4b, Mgll, Mgme1, Mgmt, Mib2, Mical1, Mical2, Micall1, Micu3, Mid1, Mid1ip1, Mideas,
Midn, Mief1, Mief2, Mier2, Mier3, Mif4gd, Miga2, Mill1, Mims1, Mims2, Mindy1, Mindy3, Mindy4, Minpp1, Mios, Mip, Mipep, Mipol1, Mis18a, Mis18bp1, Miso1, Misp, Mitd1, Mix23, Mki67,
Mkks, Mknk1, Mkrn2, Mks1, Mlana, Mlh1, Mlh3, Mlkl, Mllt1, Mllt11, Mllt3, Mlph, Mlst8, Mlx, Mlxip, Mlycd, Mmaa, Mmachc, Mmd, Mmgt1, Mmp12, Mmp15, Mmp16, Mmp17, Mmrn1,
Mms19, Mmut, Mnmip1, Mnt, Mob3a, Mob3b, Mob3c, Mocos, Mocs1, Mocs3, Mog, Mon1a, Mon1b, Morc2, Morn1, Morn2, Mospd1, Mospd3, Mov10, Mpdu1, Mpg, Mphosph10, Mphosph6, Mphosph8, Mphosph9,
Mpi, Mplkip, Mpp7, Mppe1, Mpv17l2, Mpzl2, Mpzl3, Mr1, Mras, Mre11, Mrgprf, Mri1, Mrm1, Mrm2, Mrm3, Mrnip, Mroh1, Mroh2a, Mrpl10, Mrpl14, Mrpl19, Mrpl2, Mrpl21, Mrpl24, Mrpl35,
Mrpl36, Mrpl37, Mrpl38, Mrpl39, Mrpl4, Mrpl40, Mrpl42, Mrpl43, Mrpl44, Mrpl45, Mrpl46, Mrpl47, Mrpl48, Mrpl49, Mrpl55, Mrpl57, Mrps10, Mrps11, Mrps12, Mrps14, Mrps15, Mrps17, Mrps18c, Mrps2, Mrps24,
Mrps27, Mrps28, Mrps30, Mrps34, Mrps35, Mrps5, Mrrf, Mrs2, Mrtfa, Mrto4, Ms4a6a, Ms4a6c, Ms4a7, Msantd2, Msantd3, Msantd7, Msh2, Msh3, Msh6, Msi1, Msl3l2, Msln, Msmo1, Msmp, Msr1,
Msra, Msrb2, Mss51, Msx1, Msx2, Mta1, Mta3, Mtap, Mtbp, Mtcp1, Mterf2, Mterf3, Mterf4, Mtf2, Mtfmt, Mtfr1, Mtg1, Mthfd1, Mthfd1l, Mthfd2, Mthfr, Mthfs, Mthfsd, Mtif2, Mtif3,
Mtm1, Mtmr1, Mtmr10, Mtmr14, Mtmr4, Mtmr7, Mtmr9, Mtnap1, Mto1, Mtor, Mtpap, Mtr, Mtres1, Mtrf1, Mtrf1l, Mtss1, Mturn, Mtx1, Mtx3, Muc20, Mul1, Mus81, Musk, Mutyh, Mvb12b,
Mvd, Mvk, Mxd1, Myadml2, Myc, Mycbp, Mycl, Myct1, Myd88, Myh14, Myh9-2, Myl1, Myl11, Myo10, Myo18a, Myo19, Myo1d, Myo5b, Myocd, Myorg, Myrf, Myrfl, Myrip, Mzf1, Mzt1,
Mzt2, N4bp1, N4bp2, Naa16, Naa25, Naa30, Naa35, Naa38, Naa40, Naa60, Naaa, Nab1, Nab2, Nabp2, Nacc1, Nacc2, Nadsyn1, Naf1, Nagk, Naglu, Nagpa, Naif1, Naip6, Nanp, Nap1l3,
Nap1l5, Napb, Napepld, Naprt, Napsa, Narf, Nars2, Nasp, Nat1, Nat10, Nat14, Nat2, Nat8f3, Nat9, Natd1, Nav1, Nav2, Naxd, Nbas, Nbeal2, Ncald, Ncam1, Ncapd3, Ncapg, Ncapg2,
Ncdn, Nceh1, Ncf4, Nck2, Nckap1l, Nckipsd, Ncoa1, Ncoa2, Ncoa3, Ncoa5, Ncoa6, Ncoa7, Ncor2, Ncr2l1, Ncr3, Ncs1, Ndc1, Ndn, Ndor1, Ndp, Ndrg3, Ndst1, Ndufa12, Ndufab1, Ndufaf1,
Ndufaf3, Ndufaf4, Ndufaf5, Ndufaf6, Ndufaf7, Ndufaf8, Ndufs5-ps2, Nebl, Necap1, Nectin2, Nedd1, Nedd4l, Nedd9, Negr1, Neil1, Nek1, Nek10, Nek4, Nek6, Nek8, Nelfa, Nelfb, Nelfe, Nemp1, Nemp2,
Neto2, Neu1, Neu3, Neurl1, Neurl1b, Neurl2, Neurl3, Neurl4, Nfam1, Nfatc1, Nfatc4, Nfe2l3, Nfic, Nfil3, Nfkb2, Nfkbib, Nfkbie, Nfkbil1, Nfkbiz, Nfrkb, Nfs1, Nfu1, Nfya, Nfyb, Ngef,
Ngfr, Ngrn, Nherf2, Nhlrc3, Nhsl3, Niban2, Nicn1, Nid2, Nif3l1, Ninj1, Ninl, Nipa1, Nipal1, Nipal2, Nipal3, Nipsnap1, Nipsnap3b, Nkapd1, Nkd1, Nkd2, Nkg7, Nkiras1, Nkiras2, Nle1, Nlgn2,
Nlk, Nlrc4, Nlrc5, Nlrp1a, Nlrp3, Nme3, Nme4, Nme5, Nme6, Nme7, Nmnat1, Nmnat3, Nmral1, Nmt2, Nnat, Nnmt, Noa1, Nob1, Nobox, Noc2l, Noc3l, Noc4l, Noct, Nod1, Nol10,
Nol3, Nol4l, Nol6, Nol9, Nolc1, Nomo1, Nop14, Nop2, Nop9, Nopchap1, Nos1ap, Nos3, Nosip, Notch1, Notch3, Notch4, Nox4, Noxo1, Npas2, Npat, Npc1, Npepl1, Npepps, Npff, Nphp1,
Nphp3, Nphp4, Nphs2, Npl, Nploc4, Npm3, Npr1, Npr3, Nprl2, Nprl3, Npy1r, Nqo1, Nqo2, Nr1d1, Nr1h3, Nr1i3, Nr2c1, Nr2c2ap, Nr2f1, Nr3c2, Nradd, Nrbf2, Nrde2, Nrf1, Nrg2,
Nrip2, Nrm, Nrp2, Nrros, Nsd2, Nsf, Nsg1, Nsg2, Nsmce1, Nsmf, Nsrp1, Nsun2, Nsun5, Nsun6, Nt5c, Nt5c3a, Nt5c3b, Nt5dc1, Nt5dc2, Nt5dc3, Nt5m, Ntaq1, Nthl1, Ntmt1, Ntn1,
Ntn4, Ntng1, Ntng2, Ntpcr, Ntrk2, Nuak1, Nuak2, Nubp1, Nubpl, Nudcd1, Nudt1, Nudt10-2, Nudt12, Nudt14, Nudt15, Nudt16, Nudt18, Nudt22, Nudt6, Nudt7, Nudt8, Nudt9, Nuf2, Nufip1, Numbl,
Nup107, Nup133, Nup155, Nup160, Nup188, Nup205, Nup210, Nup214, Nup35, Nup37, Nup42, Nup43, Nup54, Nup58, Nup62, Nup85, Nup93, Nupr2, Nus1, Nusap1, Nvl, Nxpe1, Nxpe3, Nxph3, Nxt2,
Nynrin, Oard1, Oas1a, Oas1b, Oas2, Oasl, Obi1, Obsl1, Ocel1, Ocln, Ocrl, Odf2, Ofd1, Ogdhl, Ogfod1, Ogfod2, Ogfod3, Ogfrl1, Olfm4, Olr1585, Oma1, Omg, Opa3, Oplah, Optn,
Orai1, Orai2, Orai3, Orc1, Orc5, Orc6, Orm1, Ormdl1, Osbpl10, Osbpl6, Osbpl7, Oscp1, Osgep, Osgepl1, Osgin2, Ostm1, Otub2, Otud1, Otud3, Otud6b, Otud7b, Otulin, Oxld1, Oxnad1, P2rx1,
P2rx5, P2rx7, P2ry1, P2ry12, P2ry13, P2ry2, P2ry6, P3h4, P4ha2, P4htm, Pabir1, Pabpc4, Pacc1, Pacs1, Pacs2, Pacsin2, Pacsin3, Paf1, Pafah1b3, Pafah2, Pagr1, Paip2b, Pak1, Pak1ip1, Pak2,
Pak4, Pald1, Palm, Pals1, Pals2, Pan2, Pank1, Pank4, Paox, Papolg, Papss2, Paqr3, Paqr6, Paqr7, Paqr8, Pard3, Pard3b, Parm1, Parn, Parp10, Parp16, Parp2, Parp8, Patj, Patl1,
Patz1, Pax8, Paxip1, Pbx3, Pc, Pcbd1, Pcbd2, Pcbp4, Pcdh12, Pcdh18, Pcdh19, Pcdh9, Pcdha4, Pcdhb10, Pcdhb14, Pcdhb5, Pcdhb9, Pcdhga10, Pcdhga11, Pcdhga2, Pcdhga3, Pcdhga4, Pcdhga5, Pcdhga6, Pcdhga7,
Pcdhga8, Pcdhga9, Pcdhgb1, Pcdhgb4, Pcdhgb5, Pcdhgb6, Pcdhgb7, Pcdhgb8, Pcdhgc3, Pced1a, Pced1b, Pcgf2, Pcgf5, Pcgf6, Pcid2, Pcif1, Pck2, Pclaf, Pcnt, Pcnx3, Pcolce2, Pcp4l1, Pcsk5, Pcsk6, Pctp,
Pcyox1l, Pcyt2, Pdap1, Pdcd2l, Pdcd7, Pdcl, Pde10a, Pde1b, Pde2a, Pde3a, Pde3b, Pde4a, Pde4b, Pde4c, Pde4d, Pde4dip, Pde6d, Pde7a, Pde7b, Pde9a, Pdf, Pdgfa, Pdgfb, Pdgfd, Pdgfrl,
Pdhx, Pdia5, Pdik1l, Pdk1, Pdk2, Pdk3, Pdk4, Pdlim2, Pdp1, Pdp2, Pdrg1, Pds5b, Pdss1, Pdss2, Pdxk, Pdxkl1, Pdzd11, Pdzd2, Pdzk1, Peak1, Peg3, Peli2, Pelp1, Per1, Per2,
Per3, Pet100, Pex1, Pex10, Pex11b, Pex11g, Pex12, Pex14, Pex16, Pex2, Pex26, Pex3, Pex39, Pex6, Pex7, Pf4, Pfas, Pfdn2, Pfkfb2, Pfkfb3, Pfkfb4, Pfn2, Pgam2, Pgam5, Pgap1,
Pgap2, Pgap3, Pgap4, Pgap6, Pgcka1, Pgls, Pgm2, Pgm2l1, Pgm3, Pgp, Pgrmc2, Pgs1, Phactr1, Phactr2, Phactr4, Phaf1, Phc1, Phc3, Pheta1, Pheta2, Phf12, Phf13, Phf2, Phf23, Phf6,
Phf7, Phf8, Phf8l, Phgdh, Phka1, Phka2, Phkb, Phkg1, Phkg2, Phlda1, Phlda3, Phldb2, Phlpp1, Phlpp2, Phospho2, Phrf1, Phtf2, Phykpl, Pi4k2a, Pias3, Pias4, Pibf1, Pick1, Pid1, Piga,
Pigc, Pigf, Pigh, Pigl, Pigm, Pign, Pigo, Pigp, Pigq, Pigs, Pigu, Pigv, Pigw, Pigy, Pih1d1, Pih1d2, Pik3ap1, Pik3c2b, Pik3cb, Pik3cd, Pik3cg, Pik3r3, Pik3r4, Pik3r5, Pik3r6,
Pilrb1l3, Pim1, Pim3, Pin4, Pinlyp, Pinx1, Pip4k2a, Pip4k2b, Pip4k2c, Pip4p1, Pip5k1a, Pip5k1b, Pip5k1c, Pir, Pisd, Pitpnc1, Pitpnm1, Pitpnm2, Pitpnm3, Pkhd1l1, Pkia, Pkib, Pkn3, Pknox1, Pknox2,
Pla2g15, Pla2g2d, Pla2g4a, Pla2g4b, Pla2g4c, Pla2g6, Pla2g7, Pla2r1, Plac9, Plag1, Plagl1, Plagl2, Plau, Plaur, Plbd1, Plcb1, Plcb3, Plcb4, Plcd1, Plcd3, Plce1, Plch1, Plcl1, Plcl2, Plcxd3,
Pld1, Pld2, Pld3, Plek, Plekha2, Plekha4, Plekha7, Plekha8, Plekhb1, Plekhf1, Plekhf2, Plekhg1, Plekhg2, Plekhg3, Plekhg5, Plekhh1, Plekhh3, Plekhm1, Plekhm2, Plekhm3, Plekhn1, Plekho2, Plekhs1, Plgrkt, Plin4,
Pllp, Pln, Plod3, Plp1, Plpbp, Plpp2, Plpp6, Plpp7, Pls1, Plscr1, Plscr3, Plxdc1, Plxna1, Plxna2, Plxna4, Plxnb1, Plxnc1, Plxnd1, Pmaip1, Pmel, Pmepa1, Pmf1, Pml, Pmpca, Pms1,
Pms2, Pmvk, Pnkd, Pnkp, Pno1, Pnpla4, Pnpla6, Pnpo, Poc1a, Poc1b, Poc5, Podxl, Podxl2, Pof1b, Pofut1, Pofut3, Pofut4, Pogk, Poglut1, Pola1, Pola2, Polb, Pold1, Pold2, Pold3,
Pold4, Pole, Pole4, Polg, Polg2, Polh, Poli, Poll, Polm, Polr1a, Polr1b, Polr1e, Polr1f, Polr1g, Polr1h, Polr2d, Polr2h, Polr3a, Polr3b, Polr3c, Polr3d, Polr3e, Polr3f, Polr3g, Polr3gl,
Polrmt, Pom121, Pomgnt1, Pomgnt2, Pomk, Pomt1, Pomt2, Pon3, Pop1, Pop4, Pop5, Pop7, Porcn, Pot1, Pot1b, Pou2f1, Pou6f1, Pp2d1, Ppa2, Ppargc1a, Ppargc1b, Ppat, Ppcs, Ppfia1, Ppfia4,
Ppfibp2, Pphln1, Ppidl1, Ppie, Ppif, Ppig, Ppih, Ppil1, Ppil3, Ppil4, Ppip5k2, Ppl, Ppm1b, Ppm1d, Ppm1e, Ppm1f, Ppm1g, Ppm1h, Ppm1k, Ppm1m, Ppme1, Ppox, Ppp1r13b, Ppp1r14a, Ppp1r16a,
Ppp1r18, Ppp1r1b, Ppp1r21, Ppp1r26, Ppp1r2l1, Ppp1r36, Ppp1r37, Ppp1r3b, Ppp1r7, Ppp1r9a, Ppp2r1b, Ppp2r2b, Ppp2r3b, Ppp2r5b, Ppp2r5d, Ppp2r5e, Ppp5c, Pprc1, Ppt2, Pptc7, Ppwd1, Pradc1, Pram1, Pramef8, Prc1,
Prcd, Prdm1, Prdm10, Prdm15, Prdm2, Prdm4, Prdm5, Prelid3a, Prepl, Prex1, Prf1, Prickle1, Prickle2, Prickle3, Prickle4, Prim1, Prim2, Primpol, Prkaa2, Prkab1, Prkab2, Prkag2, Prkar1b, Prkar2b, Prkca,
Prkcb, Prkcd, Prkce, Prkch, Prkcq, Prkd1, Prkd2, Prkg2, Prkrip1, Prmt2, Prmt2ip, Prmt3, Prmt5, Prmt7, Prmt9, Procr, Prodh1, Prorsd1, Proser1, Proser2, Proser3, Prp2l1, Prpf4, Prps2, Prr14l,
Prr15, Prr15l, Prr3, Prr5, Prr5l, Prrc1, Prrc2a, Prrg1, Prrg4, Prrt2, Prss23, Prss30, Prss53, Prss8, Prtfdc1, Prune1, Prxl2c, Psat1, Psd, Psd3, Psd4, Psen2, Pskh1, Psmb6l1, Psmb8,
Psmb9, Psmc3ip, Psmd9, Psme1, Psme3, Psmf1, Psmg1, Psmg2, Psmg3, Psph, Pspn, Pstk, Pstpip1, Pstpip2, Ptafr, Ptcd1, Ptcd2, Ptch1, Ptdss2, Pter, Ptgdr2, Ptgds, Ptger1, Ptger4, Ptges2,
Ptges3l, Ptgfr, Ptgir, Ptgr1, Ptgr2, Ptgr3, Ptgs1, Ptgs2, Pth1r, Ptk2b, Ptmal5, Ptp4a3, Ptpdc1, Ptpmt1, Ptpn1, Ptpn14, Ptpn22, Ptpn23, Ptpn3, Ptpn4, Ptpn7, Ptpn9, Ptprcap, Ptprd, Ptpre,
Ptprf, Ptprg, Ptprj, Ptprm, Ptprn, Ptpro, Ptprr, Ptpru, Ptprv, Ptrh1, Ptrh2, Ptrhd1, Pts, Pttg1, Pum3, Pura, Purg, Pus1, Pus3, Pus7, Pus7l, Pusl1, Pvr, Pwp1, Pwp2,
Pwwp2a, Pwwp2b, Pwwp3a, Pxdc1, Pxmp2, Pxmp4, Pxylp1, Pycr2, Pygl, Pygm, Pygo2, Pyroxd2, Pzp2, Q6QI52_RAT, Q7TPL0_RAT, Qdpr, Qki, Qng1, Qpct, Qpctl, Qprt, Qrsl1, Qser1, Qsox1, Qsox2,
Qtgal, Qtman, Qtrt1, R3hcc1, R3hcc1l, R3hdm1, R3hdm2, R3hdm4, Rab11fip3, Rab11fip4, Rab15, Rab20, Rab22a, Rab23, Rab25, Rab26, Rab27b, Rab29, Rab2b, Rab30, Rab32, Rab33b, Rab35, Rab38, Rab39a,
Rab3d, Rab3il1, Rab3ip, Rab40c, Rab43, Rab4a, Rab4b, Rab7b, Rab8b, Rabep2, Rabepk, Rabgap1l, Rabgef1, Rabggta, Rabl2, Rabl3, Racgap1, Rad1, Rad17, Rad18, Rad50, Rad51d, Rad52, Rad54l, Rad9a,
Radil, Rae1, Rai14, Rai2, Ralb, Ralgapa2, Ralgds, Ralgps2, Ramac, Ramp2, Ranbp10, Rangap1, Rap1gap, Rap1gap2, Rap1gds1, Rap2b, Rap2c, Rapgef1, Rapgef2, Rapgef4, Rapgef5, Rapgef6, Raph1, Rara, Rarg,
Rars2, Rasa2, Rasa4, Rasal2, Rasal3, Rasd1, Rasef, Rasgef1b, Rasgrp1, Rasgrp2, Rasgrp3, Rasip1, Rasl10a, Rasl11a, Rasl11b, Rasl12, Rassf1, Rassf2, Rassf4, Rassf5, Rassf6, Rassf7, Rassf8, Rassf9, Ratnp-3b,
Raver1, Raver2, Rb1, Rbak, Rbbp5, Rbbp8, Rbfox3, Rbks, Rbl1, Rbm10, Rbm12, Rbm14, Rbm15b, Rbm18, Rbm19, Rbm22, Rbm24, Rbm25l1, Rbm27, Rbm28, Rbm33, Rbm34, Rbm38, Rbm39, Rbm43,
Rbm45, Rbm47, Rbm48, Rbm8a, Rbmx2, Rbmxl1, Rbp4, Rbp7, Rbpms2, Rbsn, Rcan1, Rcan2, Rcan3, Rcbtb1, Rcc1, Rcc1l, Rce1, rCG_33321, rCG_42402, rCG_61997, rCG_62717, rCG_63658, Rcl1, Rcor1, Rcor1-2,
Rcor3, Rcsd1, Rdh10, Rdh13, Rdh14, Rdm1, Rec114, Reck, Recql5, Redic1, Reep1, Reep2, Reep4, Relb, Rell1, Reln, Rem1, Repin1, Rere, Rerg, Rergl, Retreg1, Retreg2, Rex1bd, Rex2l3,
Rexo1, Rexo5, Rfc2, Rfc3, Rfc4, Rfc5, Rfesd, Rffl, Rflnb, Rfng, Rft1, Rftn1, Rftn2, Rfx1, Rfx2, Rfx3, Rfx5, Rfxank, RGD1311745, RGD1559575, Rgl1, Rgl2, Rgma, Rgmb, Rgp1,
Rgs1, Rgs12, Rgs14, Rgs16, Rgs18, Rgs19, Rgs22, Rgs3, Rgs4, Rgs7bp, Rgs9, Rhbdd2, Rhbdd3, Rhbdf1, Rhbdf2, Rhbdl2, Rhbdl3, Rhd, Rhno1, Rhobtb1, Rhobtb2, Rhobtb3, Rhod, Rhog, Rhot1,
Rhot2, Rhpn2, Ribc1, Ric8b, Rida, Rilp, Rilpl1, Rilpl2, Rimklb, Rims1, Rin3, Ring1, Rinl, Rint1, Riok1, Riok2, Riox1, Riox2, Ripk1, Ripk2, Ripk3, Ripk4, Ripor1, Ripor2, Rita1,
Rlf, Rlig1, Rmc1, Rmdn1, Rmdn3, Rmi1, Rmp24, Rmp64, Rn50_10_0699.2, Rn50_10_0702.4, Rn50_13_0801.2, Rn50_13_0829.4, Rn50_1_1362.2, Rn50_20_0464.2, Rn50_X_0635.2, Rn50_X_0663.2, Rn50_X_0691.2, Rn50_X_0714.1, Rn50_X_1141.3, Rnase4, Rnaseh1, Rnaseh2a, Rnaseh2b, Rnaseh2c, Rnasek,
Rnasel, Rnd2, Rnf121, Rnf122, Rnf123, Rnf126, Rnf138, Rnf144a, Rnf144b, Rnf150, Rnf157, Rnf168, Rnf169, Rnf19b, Rnf20, Rnf214, Rnf215, Rnf216, Rnf217, Rnf220, Rnf225, Rnf24, Rnf25, Rnf26, Rnf31,
Rnf32, Rnf34, Rnf38, Rnf43, Rnf44, Rnf5, Rnf8, Rngtt, Rnls, Rnmt, Rnpc3, Rnpep, Rnpepl1, Robo1, Robo2, Rogdi, Rom1, Ror1, Rorb, Rp2, Rp9, Rpa1, Rpa2, Rpa3, Rpain,
Rpap1, Rpf2, Rpgr, Rpgrip1l, Rpl17-ps16, Rpl19l4, Rpl26-ps13, Rplp1l3, Rpp21, Rpp30, Rpp38, Rpp40, Rprd1b, Rps10l1-2, Rps12l1, Rps19bp1, Rps24l7, Rps27a-ps28, Rps4x-ps13, Rps6ka1, Rps6ka2, Rps6ka4, Rps6ka5, Rps6kb2, Rps6kc1,
Rps6kl1, Rptor, Rpusd1, Rpusd3, Rpusd4, Rrad, Rraga, Rragc, Rragd, Rras, Rras2, Rreb1, Rrm2b, Rrp12, Rrp15, Rrp1b, Rrp7a, Rrp8, Rrp9, Rrs1, Rsad2, Rsbn1, Rsbn1l, Rskr, Rsl1d1,
Rsph3, Rsph9, Rspo1, Rspo3, RT1-A2, RT1-CE3, RT1-CE4, RT1-DOa, RT1-DOb, RT1-M3-1, RT1-N3, RT1-S2, RT1-T24-4, Rtf1, Rtl6, Rtn1, Rtn2, Rtn4ip1, Rtn4rl1, Rttn, Rubcnl, Rundc1, Runx1, Runx1t1, Runx2,
Rup2, Rusc2, Rusf1, Ruvbl1, Rwdd1, Rwdd2a, Rwdd2b, Rwdd3, Rwdd4, Rxfp2, Rxra, Rxrb, Rxylt1, Rybp, Ryr3, S100a1, S100a13, S100a8, S100a9, S100b, S1pr1, S1pr2, S1pr3, Saal1, Sac3d1,
Sack1e, Sack1f, Sack1h, Sacs, Safb, Safb2, Sall1, Sall2, Samd10, Samd12, Samd4a, Samd4b, Samd8, Samhd1, Samsn1, Samtor, Sap130, Sap18, Sap25, Sap30, Sap30bp, Sardh, Sars2, Sart1, Sart3,
Sash3, Satb1, Saxo6, Saysd1, Sbno2, Sc5d, Scaf4, Scamp4, Scap, Scaper, Scara3, Scara5, Scarf2, Scd, Scfd2, Scgb1a1, Schip1, Scimp, Scin, Sclt1, Scly, Scmh1, Scn1b, Scn7a, Scnm1,
Sco1, Scrib, Scrn1, Scrn2, Scrn3, Scube1, Scube3, Scyl2, Scyl3, Sdad1, Sdc3, Sdccag8, Sde2, Sdf2l1, Sdhaf3, Sdhaf4, Sdk2, Sec14l1, Sec14l2, Sec16b, Sec22a, Sec22c, Sec24a, Sec24b, Sec61a2,
Secisbp2, Sel1l3, Sell, Selp, Selplg, Sema3a, Sema3b, Sema3e, Sema3f, Sema3g, Sema4a, Sema4b, Sema4c, Sema4d, Sema6a, Sema6c, Sema6d, Sema7a, Senp1, Senp2, Senp7, Senp8, Sephs1, Sepsecs, Septin1,
Septin10, Septin11, Septin4, Septin5, Septin6, Septin8, Serac1, Serf1, Sergef, Serinc4, Serpina1, Serpina3l, Serpinb5, Serpinb6b, Serpinb8, Serpind1, Serpine1, Serpine2, Serpine3, Serpini1, Sertad1, Sertad2, Sertad3, Sesn2, Set,
Setbp1, Setd4, Setd6, Setdb1, Setdb2, Setl2, Setmar, Sez6l, Sf3a1, Sf3a2, Sf3b4, Sfi1, Sfmbt1, Sfrp1, Sfrp2, Sfswap, Sft2d2, Sft2d3, Sftpc, Sfxn1, Sfxn3, Sfxn4, Sgf29, Sgip1, Sgk1,
Sgms1, Sgms2, Sgo1, Sgsh, Sgsm2, Sgsm3, Sgtb, Sh2b1, Sh3bgr, Sh3bgrl2, Sh3bp1, Sh3bp2, Sh3bp4, Sh3gl2, Sh3glb2, Sh3kbp1, Sh3rf1, Sh3tc1, Sh3yl1, Shb, Shc3, Shd, She, Shf, Shfl,
Shisa4, Shkbp1, Shld1, Shmt1, Shmt2, Shpk, Shprh, Shq1, Shroom2, Shroom4, Shtn1, Siae, Siah1, Siah2, Sigirr, Siglec1, Siglece, Siglecf, Sik1, Sik2, Sik3, Sike1, Sil1, Sin3a, Sinhcaf,
Sipa1l1, Sipa1l3, Siral1, Siral2, Sirpa, Sirt3, Sirt6, Sirt7, Siva1, Six4, Ska2, Ska3, Skic2, Skida1, Slamf7, Slamf8, Slc10a1, Slc10a6, Slc10a7, Slc11a1, Slc11a2, Slc12a6, Slc12a7, Slc12a9, Slc14a1,
Slc15a2, Slc15a3, Slc15a4, Slc16a1, Slc16a13, Slc16a14, Slc16a2, Slc16a3, Slc16a4, Slc16a6, Slc16a7, Slc16a9, Slc17a5, Slc17a9, Slc18a2, Slc18b1, Slc19a1, Slc19a2, Slc1a1, Slc1a3, Slc1a4, Slc1a5, Slc20a2, Slc22a15, Slc22a17,
Slc22a18, Slc22a23, Slc22a5, Slc23a2, Slc24a5, Slc25a1, Slc25a10, Slc25a12, Slc25a13, Slc25a14, Slc25a15, Slc25a16, Slc25a19, Slc25a2, Slc25a23, Slc25a24, Slc25a25, Slc25a26, Slc25a28, Slc25a30, Slc25a32, Slc25a33, Slc25a37, Slc25a38, Slc25a40,
Slc25a42, Slc25a43, Slc25a44, Slc25a45, Slc25a46, Slc25a51, Slc26a1, Slc26a11, Slc26a6, Slc26a7, Slc27a1, Slc27a3, Slc27a4, Slc28a2, Slc28a3, Slc29a1, Slc29a3, Slc2a1, Slc2a10, Slc2a13, Slc2a3, Slc2a4, Slc2a6, Slc2a8, Slc2a9,
Slc30a6, Slc31a2, Slc33a1, Slc34a2, Slc35a1, Slc35a2, Slc35a4, Slc35a5, Slc35b2, Slc35b4, Slc35c1, Slc35c2, Slc35d1, Slc35d2, Slc35d4, Slc35e1, Slc35e2b, Slc35e3, Slc35e4, Slc35f6, Slc36a1, Slc36a4, Slc37a1, Slc37a2, Slc37a3,
Slc37a4, Slc38a12, Slc38a4, Slc38a6, Slc38a7, Slc38a9, Slc39a10, Slc39a11, Slc39a13, Slc39a14, Slc39a3, Slc39a4, Slc39a6, Slc39a8, Slc39a9, Slc40a1, Slc41a1, Slc41a2, Slc43a1, Slc44a4, Slc45a4, Slc46a1, Slc46a3, Slc4a1ap, Slc4a2,
Slc4a3, Slc4a4, Slc4a8, Slc50a1, Slc52a2, Slc61a1, Slc66a1, Slc66a3, Slc67a2, Slc68a1, Slc6a14, Slc6a17, Slc6a6, Slc6a9, Slc75a1, Slc7a1, Slc7a2, Slc7a5, Slc7a6, Slc7a6os, Slc7a8, Slc8a2, Slc8b1, Slc9a1, Slc9a6,
Slc9a7, Slc9a8, Slc9a9, Slco1a2, Slco1b2, Slco2a1, Slco2b1, Slco5a1, Slf1, Slfnl1, Slirp, Slit2, Sln, Slu7, Slx1b, Slx4, Slx9, Smad3, Smad6, Smad7, Smagp, Smap1, Smap2, Smarca1, Smarcal1,
Smarcd3, Smc2, Smc4, Smco4, Smg6, Smg7, Smg8, Smg9, Smim1, Smim12, Smim13, Smim18, Smim19, Smim22, Smim3, Smim8, Smn1, Smndc1, Smokxl2, Smox, Smpd2, Smpd3, Smpd4, Smpdl3b, Smug1,
Smurf1, Smyd4, Smyd5, Snai2, Snap25, Snap47, Snapc1, Snapc4, Snapc5, Sncaip, Snrnp25, Snrnp35, Snrnp40, Snrpa, Snrpa1, Snrpc, Snrpd3, Snrpf, Snta1, Sntb1, Sntg2, Snupn, Snw1, Snx10, Snx11,
Snx15, Snx16, Snx19, Snx20, Snx24, Snx25, Snx27, Snx29, Snx30, Snx32, Snx7, Snx8, Socs3, Socs4, Socs5, Sod3, Sorbs2, Sorbs3, Sorcs2, Sos1, Sos2, Sostdc1, Sowahc, Sox12, Sox13,
Sox17, Sox5, Sox7, Sp4, Spaca5, Spaca6, Spag7, Spart, Spast, Spata13, Spata2, Spata24, Spata33, Spata6, Spata7, Spata9, Spats2l, Specc1, Spef1, Speg, Spen, Spg11, Spg7, Sphk2, Spi1,
Spice1, Spidr, Spindoc, Spint1, Spire1, Spmip1, Spmip4, Spn, Spns1, Spout1, Sppl3, Spr, Spred2, Spring1, Sprn, Sprtn, Spry1, Spry2, Spryd3, Spryd4, Spryd7, Spsb1, Spsb3, Sptlc1, Spty2d1,
Sqle, Sqor, Srbd1, Src, Srcap, Srd5a1, Srd5a3, Srebf1, Srebf2, Srek1ip1, Srfbp1, Srp14, Srp68, Srp9, Srpx2, Srr, Srrd, Srsf4, Ssbp3, Ssbp4, Ssc5d, Ssh1, Ssh2, Ssna1, Sspn,
Ssx1, Ssx2ip, St14, St3gal1, St3gal2, St3gal3, St3gal4, St3gal5, St3gal6, St6galnac2, St6galnac4, St6galnac6, St7l, St8sia4, Stab1, Stambp, Stambpl1, Stap1, Star, Stard10, Stard13, Stard3, Stard4, Stard5, Stard6,
Stat5a, Stau2, Stbd1, Stc1, Steap1, Steap2, Steap3, Steep1, Stim1, Stimate, Sting1, Stk10, Stk11ip, Stk16, Stk17b, Stk26, Stk35, Stk36, Stk38l, Stk39, Stk4, Stk40, Stmnd1, Stn1, Stom,
Stoml1, Ston2, Stox2, Stra6, Strada, Stradb, Strip1, Strn, Strn4, Stum, Stx16, Stx17, Stx1b, Stx2, Stx3, Stx7, Stxbp1, Stxbp2, Stxbp4, Stxbp5, Stxbp6, Styx, Styxl1, Sufu, Sugp2,
Sult1d1, Sult2b1, Sult5a1, Sumf1, Sumf2, Sun1, Suox, Supt3h, Supt7l, Supv3l1, Surf6, Susd3, Susd6, Suv39h1, Sv2a, Svbp, Swsap1, Swt1, Syce1l, Syce2, Sycp3, Syde1, Syde2, Syk, Sympk,
Sync, Syne3, Syngap1, Syngr1, Syngr2, Synj1, Synj2bp, Sys1, Syt1, Syt11, Syt13, Syt7, Sytl4, Syvn1, Szt2, Tab1, Tab3, Tacc2, Tacc3, Taco1, Tacstd2, Tada1, Tada2a, Tada2b, Tada3,
Taf11, Taf12, Taf13, Taf1c, Taf2, Taf4b, Taf5, Taf5l1, Taf6l, Taf8, Tamalin, Tamm41, Tanc1, Tango2, Tango6, Tank, Taok3, Tap1, Tapt1, Tarbp2, Tars3, Tasl, Tasor2, Tasp1, Tatdn1,
Tatdn2, Tatdn3, Tbc1d10a, Tbc1d10c, Tbc1d12, Tbc1d13, Tbc1d14, Tbc1d16, Tbc1d19, Tbc1d22al, Tbc1d25, Tbc1d31, Tbc1d32, Tbc1d4, Tbc1d7, Tbc1d8, Tbc1d9, Tbcc, Tbccd1, Tbcel, Tbck, Tbkbp1, Tbl2, Tbl3, Tbp,
Tbrg1, Tbx10, Tbx2, Tbx3, Tbxas1, Tcaf1, Tcaim, Tcea2, Tceal1, Tceanc, Tceanc2, Tcf21, Tcf7, Tcf7l2, Tchp, Tcirg1, Tcof1, Tcta, Tctn1, Tdg, Tdrd3, Tdrp, Tead2, Tead3, Tec,
Tecpr1, Tecpr2, Tedc1, Tedc2, Tefm, Tek, Tekt1, Tekt3, Tektip1, Telo2, Tenm4, Tent4a, Tent4b, Tent5a, Tent5c, Tepsin, Terf1, Terf2, Terf2ip, Tesc, Tesk2, Tet1, Tet2, Tet3, Tex10,
Tex2, Tex30, Tfap4, Tfb2m, Tfcp2, Tfcp2l1, Tfdp2, Tfe3, Tfeb, Tfg, Tfip11, Tfrc, Tgfb1, Tgfb2, Tgfb3, Tgfbrap1, Tgif2, Tgm4, Tgs1, Thada, Thap11, Thap2, Thap3, Thap4, Thap7,
Them6, Themis2, Themis3, Thg1l, Thnsl1, Thnsl2, Thoc5, Thop1, Thrb, Thrsp, Thsd1, Thsd7a, Thtpa, Thumpd2, Thumpd3, Thy1, Tiam2, Ticam2, Tie1, Tifa, Tifab, Tigd2, Timcc, Timd2, Timeless,
Timm10, Timm10b, Timm21, Timm22, Timm29, Timm50, Timm8a1, Timm8b, Timmdc1, Tinagl1, Tinf2, Tiparp, Tipin, Tipinl1, Tiprl, Tirap, Tjap1, Tjp2, Tjp3, Tk1, Tk2, Tkfc, Tlcd1, Tlcd2, Tlcd3a,
Tlcd4, Tlcd5, Tle2, Tle3, Tle4, Tln2, Tlr1, Tlr2, Tlr3, Tlr7, Tlr8, Tm2d1, Tm2d3, Tm6sf1, Tm7sf2, Tma16, Tmbim1, Tmc5, Tmcc1, Tmcc2, Tmcc3, Tmco4, Tmco6, Tmed1, Tmed5,
Tmed8, Tmeff1, Tmeff2, Tmem106a, Tmem107, Tmem11, Tmem115, Tmem119, Tmem120a, Tmem120b, Tmem126a, Tmem126b, Tmem129, Tmem131l, Tmem132c, Tmem132e, Tmem135, Tmem138, Tmem141, Tmem143, Tmem144, Tmem14a-2, Tmem154, Tmem158, Tmem160,
Tmem161a, Tmem161b, Tmem164, Tmem17, Tmem170a, Tmem170b, Tmem171, Tmem175, Tmem177, Tmem18, Tmem181, Tmem184b, Tmem185a, Tmem185b, Tmem186, Tmem19, Tmem192, Tmem198b, Tmem200a, Tmem200b, Tmem200c, Tmem203, Tmem204, Tmem205, Tmem209,
Tmem213, Tmem214, Tmem216, Tmem218, Tmem219, Tmem222, Tmem229a, Tmem229b, Tmem231, Tmem234, Tmem237, Tmem250, Tmem252, Tmem253, Tmem254, Tmem255b, Tmem259, Tmem260, Tmem268, Tmem273, Tmem33, Tmem35a, Tmem35b, Tmem38a, Tmem38b,
Tmem39a, Tmem39b, Tmem41a, Tmem42, Tmem44, Tmem45b, Tmem51, Tmem53, Tmem60, Tmem62, Tmem63a, Tmem63b, Tmem64, Tmem65, Tmem67, Tmem68, Tmem69, Tmem70, Tmem71, Tmem79, Tmem80, Tmem86a, Tmem86b, Tmem87b, Tmem88,
Tmem8b, Tmem94, Tmem97, Tmem9b, Tmigd1, Tmlhe, Tmod1, Tmprss11b, Tmprss2, Tmprss4, Tmtc2, Tmtc3, Tmtc4, Tmub1, Tmub2, Tmx2, Tnfaip2, Tnfaip3, Tnfaip8, Tnfaip8l1, Tnfaip8l2, Tnfaip8l3, Tnfrsf11a, Tnfrsf12a, Tnfrsf14,
Tnfrsf19, Tnfrsf1b, Tnfrsf26, Tnfrsf9, Tnfsf10, Tnfsf12, Tnfsf13, Tnfsf18, Tnfsf4, Tnik, Tnip2, Tnk1, Tnk2, Tnnc1, Tnnc2, Tnni2, Tnnt2, Tnnt3, Tnrc18, Tnrc6c, Tns2, Tob1, Tob2, Toe1, Togaram1,
Tollip, Tom1, Tom1l1, Tomm34, Tomm40l, Top1, Top1mt, Top3a, Top3b, Topbp1, Topors, Tor1a, Tor1aip2, Tor2a, Tor3a, Tor4a, Tp53bp1, Tp53bp2, Tp53i11, Tp53i13, Tp53i3, Tp53inp2, Tp53rka, Tpbg, Tpcn2,
Tpd52l1, Tpd52l3, Tpgs1, Tpk1, Tpmt, Tpp2, Tppp, Tppp3, Tpra1, Tprkb-2, Tprn, Tpst2, Tpx2, Trabd, Trabd2b, Tradd, Traf1, Traf2, Traf3, Traf3ip3, Traf4, Traf5, Traf6, Trak1, Tram2,
Trappc10, Trappc11, Trappc12, Trappc14, Trappc2, Trappc2b, Trappc3l, Trappc4, Trappc5, Trappc6a, Trappc9, Trdmt1, Trem2, Treml4, Trerf1, Trex1, Trhde, Triap1, Trib1, Trib2, Tril, Trim11, Trim13, Trim16, Trim17,
Trim2, Trim21, Trim23, Trim24, Trim25, Trim26, Trim3, Trim32, Trim34, Trim37, Trim39, Trim41, Trim47, Trim59, Trim6, Trim63, Trim65, Trim68, Trim8, Trip4, Triqk, Trmo, Trmt1, Trmt10a, Trmt10b,
Trmt10c, Trmt11, Trmt13, Trmt1l, Trmt2a, Trmt44, Trmt5, Trmt6, Trmt9b, Trmu, Trnt1, Tro, Trpc4, Trpc6, Trpm2, Trpm4, Trpm6, Trpt1, Trpv2, Trpv6, Trub1, Tsc1, Tsc2, Tsc22d2, Tsen15,
Tsen54, Tsfm, Tshb, Tshz2, Tshz3, Tsku, Tslig2, Tspan13, Tspan17, Tspan18, Tspan32, Tspan33, Tspan4, Tspan5, Tspan7, Tspy26, Tspyl4, Tspyl5, Tsr2, Tsr3, Tssc4, Tst, Tstd1, Tstd2, Tstd3,
Ttbk2, Ttc13, Ttc19, Ttc21b, Ttc23, Ttc27, Ttc28, Ttc32, Ttc33, Ttc38, Ttc39b, Ttc39c, Ttc4, Ttc5, Ttc7a, Ttc8, Ttc9, Ttf1, Tti1, Tti2, Ttl, Ttll1, Ttll12, Ttll4, Ttll5,
Ttll7, Ttpal, Ttr, Tuba4a, Tubb2a, Tubb3, Tubg1, Tubgcp2, Tubgcp3, Tubgcp4, Tubgcp5, Tubgcp6, Tuft1, Tulp3, Tulp4, Tusc2, Tut1, Twf2, Twist1, Twnk, Txlng, Txndc11, Txndc16, Txnl4b, Txnrd2,
Tyk2, Tymp, Tyms, Tysnd1, Tyw1, Tyw2, Tyw3, Tyw5, U2af1l4, Uaca, Uap1, Uba5, Uba6, Uba7, Ubac1, Ubald1, Ubash3b, Ubd, Ube2a, Ube2d1, Ube2d2b, Ube2e1, Ube2e2, Ube2g2, Ube2l6,
Ube2o, Ube2v2, Ube3b, Ubfd1, Ubiad1, Ubn2, Ubox5, Ubqln2, Ubqln4, Ubr7, Ubtd1, Ubtd2, Ubxn2a, Ubxn2b, Ubxn7, Ubxn8, Uchl1, Uchl5, Uck1, Uck2, Uckl1, Ufl1, Ufm1, Ufsp1, Ugcg,
Ugt2b34l1, Uhrf1, Ulk1, Ulk3, Unc119, Unc13b, Unc13d, Unc45a, Unc45b, Ung, Unk, Upf2, Upf3a, Upf3b, Upk3b, Upk3bl1, Upp1, Uprt, Uqcc1, Uqcc2, Uqcc4, Uqcc6, Uqcrb, Urah, Urb1,
Urb2, Urm1, Uros, Usb1, Usf3, Ushbp1, Usp10, Usp11, Usp12, Usp13, Usp20, Usp21, Usp28, Usp30, Usp31, Usp32, Usp36, Usp37, Usp38, Usp39, Usp40, Usp42, Usp45, Usp46, Usp48,
Usp53, Usp54, Usp6nl, Uspl1, Utp14a, Utp15, Utp18, Utp20, Utp23, Utp25, Utp3, Utp4, Uxs1, Vac14, Vamp1, Vamp2, Vamp4, Vamp5, Vangl1, Vars1, Vars2, Vash1, Vash2, Vasn, Vav1
